Phenotype: Onychoheterotopia
Species: Homo sapiens
Database: Human Phenotype Ontology gene annotations
Description: Growth of nail tissue outside the ungual plate, generally in the finger.
Identifier: HP:6001189
Synonyms: Ectopic fingernail
Parent terms: is a Abnormal nail morphology

Genes with this phenotype in their diseases (1):
- PSMD12 (proteasome 26S subunit, non-ATPase 12): Stankiewicz-Isidor syndrome (OMIM:617516, 1/6)
